ZNF165 (zinc finger protein 165)
Homo sapiens, ChEA3 tissue library, skin

Content: genes co-expressed with the factor in samples of this tissue

Co-expressed genes (300):
RP11-263K19.8, PPP2R2DP1, RP11-731C17.1, CTB-161M19.1, RP11-368M16.9, HDAC1P2, LAPTM4BP1, AP000322.53, CH507-396I9.3, NWD2, TPPP2, RP5-1100H13.3, C7orf57, RP11-863K10.4, PLCXD2, RNASE7, SYCN, GSX2, DEFB103A, RNF223, ACTR3BP4, DHRS9, AC091813.2, OASL, TNRC18P1,
VN1R69P, RP11-118B18.3, DEFB103B, CRB3, KCNK1, FBXW4P1, RP11-411B10.4, KRT23, OVOL1, AC005307.3, PNP, SDR9C7, SLC6A14, RP11-73B8.2, RP11-485C11.1, PTF1A, OACYLP, IL20, DAPP1, RP11-347H15.2, RP11-98E6.1, ST13P12, STYK1, HNRNPA1P27, ACP7,
RP11-18M17.1, DHDH, CLDN17, NLRP10, DENND1C, RPEP6, TEX12, FCHSD1, PRSS54, LCE3E, PRR9, VSIG2, ARC, MARK2P8, SDCBP2, LL0XNC01-131B10.2, TUBB8P5, THAP12P3, KRT17P6, ZNF98, ADAD1P2, SOWAHC, PPP1R15A, KLK9, RP11-228M15.1,
XKRX, CCK, RP11-603K19.1, VPS4B, PRSS22, CTD-2410N18.5, TNFRSF10A, FKBP15, RP1-43O17.2, RPL23AP45, ZNF57, SERPINB7, LDC1P, SLC10A6, ARL5B, RP11-48B3.2, RP11-22N12.2, RP11-314N13.10, RGS20, GADD45B, PYDC1, KPNA7, PPP2R2D, EHF, HCG4,
TRPV3, MCCD1P2, CHMP4C, HSPB8, EIF4HP1, CDK5RAP1, ATF3, DEDD2, TMEM45B, TRBV23OR9-2, LCE4A, OR14I1, TTC41P, LCE1B, LEMD1, TMEM40, ETF1P1, SLPI, SLC35F2, MAP3K9, ILRUN, XDH, RNF39, MBD1, ATP5PD,
MARK2P6, MYH16, ITPKC, SEC13P1, RNF222, RAET1E, AP000568.2, H2AC25, CLDN4, RASGEF1B, PPIL1, HSPD1P10, CARD18, PELI1, SCX, PSG7, USP2, RP11-549A6.1, MYCT1, C1orf116, IFNL3P1, TAGLN3, ABC13-48559800H2.1, TJP2, GTF2F2P1,
HSF2BP, OR10AH1P, OXSR1, KB-1410C5.1, ANKRD30BP3, PRIM1, MYO5B, LSMEM1, RASD2, HCG4B, IRF6, B3GNT3, FABP5P1, RP11-544M22.13, IFNL4, ACTR3BP5, RP4-717M23.2, RP11-3K24.2, ULBP2, TMEM238L, RAET1L, NKX1-2, LCE1A, GRB7, NUP58,
TTC9B, RP3-467N11.2, IL38, GGCT, OR6T1, AP1M2, FOLR3, VTI1BP3, KLK4, LIPG, GAST, KRT8P19, CLTRN, TMBIM1, OCIAD2, SH2D5, TMPRSS11F, NLRP3P1, SCUBE3, MAFA, GLB1L2, IPPK, ANXA3, SATL1, TSTD1,
KLHL21, GPR87, UGT1A6, PLCXD1, YOD1, TRMT6, KCTD11, RPP40, TGFA, DOK7, GJB5, F11R, KRT17, C1orf74, RNF225, RNASE8, TMEM265, ZNF492, EFNA1, DSCAM, NCF2, MAOA, SNRPCP4, FUT3, TMEM86A,
LCE2D, S100P, TENT5B, RNASE13, VGLL1, PRSS8, GALNT3, ENTPD3, ST14, VPS37B, TSPAN1, ZNF215, MISP, RP11-64B16.2, GJB4, CDS1, FRMD5, SREK1IP1, UCHL3, PFKFB2, KRT17P1, SLC25A1P5, GRPEL1, HCCS, NOG,
PKP2, DNAJB1, ADGRF4, RNF103-CHMP3, TMEM125, ANXA8, CSRNP1, EIF4A1, CTD-2552B11.3, ACTG1P14, OR1M1, MAP7, DUSP14, GCOM1, RP3-323K23.3, BAIAP2L1, UBAP1, TATDN2P2, SEC23B, SLC25A25, TNFSF9, EIF1P4, PSG11, APOBEC3B, C12orf56,
CDA, TACSTD2, PLPPR5, AVPI1, PROSER2, ARRDC4, NALF2, IL1RN, USP38, SOWAHB, FAM110C, SAP18P1, RP11-266K4.1, RP11-347C18.4, SELENOK, CALB2, SLC2A9, FERMT1, KRT16P5, FGF11, IL36R, CLDN7, LCE2C, GNA15, DNA2
